resistance to chemicals: normal (methyl methanesulfonate)
Saccharomyces cerevisiae S288C, Saccharomyces Genome Database phenotype annotations

Parent terms: is a resistance to chemicals: normal

Genes whose perturbation gives this phenotype (5):
- YKU70 (ATP-dependent DNA helicase YKU70): null, classical genetics PMID:9303323
- DNL4 (DNA ligase (ATP) DNL4): null, classical genetics PMID:9303323; null, classical genetics PMID:9271115
- UMP1 (Ump1p): null, classical genetics, No significant effect of ump1-Δ on sensitivity to MMS PMID:10975253
- APN2 (DNA-(apurinic or apyrimidinic site) lyase APN2): null, classical genetics PMID:9765213; null, classical genetics PMID:10022867
- POL4 (DNA-directed DNA polymerase IV): null, classical genetics PMID:16219787; null, homozygous diploid PMID:16219787
